Relations of Homo sapiens CLVS1 in curated interaction databases, through Pathway Commons

CLVS1 interacts with AHSP (IntAct/BioGRID) [PMID 32296183]; LRRK1 (IntAct/BioGRID) [PMID 24947832, 29513927].